Gene set: abnormality of the calf musculature
Species: Homo sapiens
Database: Harmonizome dataset HPO Gene-Disease Associations
Link: http://compbio.charite.de/hpoweb/showterm?id=HP:0001430
Set type: phenotype
Association: gene-phenotype associations by mapping disease genes to disease phenotypes
Measurement: association by data aggregation

Genes (18):
- ANO5 (anoctamin 5)
- AR (androgen receptor)
- CAV3 (caveolin 3)
- DES (desmin)
- DMD (dystrophin)
- FBN2 (fibrillin 2)
- FKRP (fukutin related protein)
- FKTN (fukutin)
- FLNC (filamin C)
- LMNA (lamin A/C)
- MYH7 (myosin heavy chain 7)
- SGCA (sarcoglycan alpha)
- SGCB (sarcoglycan beta)
- SGCG (sarcoglycan gamma)
- TCAP (titin-cap)
- TRIM32 (tripartite motif containing 32)
- TRPV4 (transient receptor potential cation channel subfamily V member 4)
- TTN (titin)
